Organism: Candida albicans SC5314
Source: Gene Ontology annotations
Aspect: biological process
Evidence codes: IBA biological aspect of ancestor

Genes annotated directly: involved in, IBA (4):
- CAALFM_C108690WA (succinate dehydrogenase assembly factor)
- CAALFM_C401990WA (uncharacterized protein)
- CAALFM_C600090WA (uncharacterized protein)
- SDH8

GO term: mitochondrial respiratory chain complex II assembly
The aggregation, arrangement and bonding together of a set of components to form respiratory chain complex II, in the mitochondrial inner membrane.
Identifier: GO:0034553
Parent terms: is a mitochondrial respiratory chain complex assembly; is a respiratory chain complex II assembly
